# detection of cell density

Organism: Sus scrofa
Source: Gene Ontology annotations
Aspect: biological process
Evidence codes: IEA electronic annotation

The series of events in which information about the density of cells in a population is received and converted into a molecular signal.

Genes annotated directly (1):
- ATF2 (activating transcription factor 2): involved in, IEA

Further genes annotated to more specific terms (4):
- FAP (fibroblast activation protein alpha)
- LATS2 (large tumor suppressor kinase 2)
- SMO (smoothened, frizzled class receptor)
- STK3 (serine/threonine kinase 3)

Identifier: GO:0060245
Parent terms: is a detection of biotic stimulus
Child terms with annotated genes: contact inhibition (4)
